Mowat-Wilson syndrome due to a ZEB2 point mutation ORPHA:261552
Homo sapiens, Enrichr library Orphanet Augmented 2021

Set type: genes associated with a disease
Resource: http://www.orphadata.org/

Genes (101):
ANKRD44 ARHGAP15 ARHGEF6 ATP8B4 BEST1 C1orf162 C3AR1 CD163 CD84 CD93 CELF2 CMKLR1 CPQ CREBRF CSF1R CYSLTR2 DISC1 DOCK10 DOCK11 DOCK2 ELMO1 EPB41L3 EVI2A EVI2B F13A1
FCER1G FCGR2A FCGR2C FCGR3A FGL2 FLI1 GAB3 GAS7 GGTA1P GNG2 GPR155 GYPC HAVCR2 HGF IFFO1 IGSF6 IRAK3 ITGA4 ITGAX JAK2 LAIR1 LCP2 LILRA1 LILRB2 LILRB4
LRRK2 LST1 LYST MARCHF1 MEF2C MNDA MPEG1 MS4A14 MS4A4A MS4A6A MS4A7 MYO1F NCKAP1L NHSL2 NLRP1 NLRP3 P2RX7 PDE1B PDE4B PECAM1 PHACTR1 PIK3CG PLCL1 PLEK PLEKHO1
PLXNC1 PRKCB PTPRC PXK QTMAN RASSF2 RGS18 SIGLEC9 SLA SLC8A1 SLC9A9 SPI1 SRGN SYNE1 SYT11 TCF4 TFEC TLR4 TM6SF1 TNFRSF1B TYROBP VSIG4 WDFY4 WIPF1 ZEB2
ZNF333
